Organism: Homo sapiens
Source: miEAA, NPInter mature

microRNAs (4):
- hsa-miR-302a-3p
- hsa-miR-106a-3p
- hsa-miR-155-3p
- hsa-miR-499a-3p

microRNA set: RP4-798A10.2
